GO term: cardiac cell fate specification
Species: Danio rerio
Database: Gene Ontology annotations
Description: The process involved in the specification of cardiac cell identity. Once specification has taken place, a cell will be committed to differentiate down a specific pathway if left in its normal environment.
Identifier: GO:0060912
Synonyms: cardiocyte cell fate specification
Parent terms: is a cell fate specification; part of cardiac cell fate commitment
Aspect: biological process
Evidence codes: IGI genetic interaction

Genes annotated directly (1):
- bmpr1ab (bone morphogenetic protein receptor type 1Ab): acts upstream of or within, IGI with ZFIN:ZDB-GENO-111129-2 PMID:22247485
